gonococcal
Homo sapiens, Harmonizome dataset GeneRIF Biological Term Annotations

Set type: biological term
Association: gene-biological term associations from literature-supported statements describing functions of genes
Measurement: association by literature curation

Genes (9):
TLR4 IL6 LGALS3 SLPI CD46 CAV1 ATF3 CFH LY96
